Organism: Xenopus laevis
Source: Gene Ontology annotations
Aspect: biological process
Evidence codes: ISS sequence or structural similarity

Genes annotated directly (1):
- prmt2.L (protein arginine methyltransferase 2 L homeolog): acts upstream of or within, ISS

Further genes annotated to more specific terms (4):
ccnd1.L, fbxo31.L, fbxo31.S, prkdc.L

GO term: negative regulation of G1/S transition of mitotic cell cycle
Any signaling pathway that decreases or inhibits the activity of a cell cycle cyclin-dependent protein kinase to modulate the switch from G1 phase to S phase of the mitotic cell cycle.
Identifier: GO:2000134
Parent terms: is a negative regulation of mitotic cell cycle phase transition; is a negative regulation of cell cycle G1/S phase transition; is a regulation of G1/S transition of mitotic cell cycle
Regulates: negatively regulates G1/S transition of mitotic cell cycle
Child terms with annotated genes: mitotic G1/S transition checkpoint signaling (4)
